Organism: Drosophila melanogaster
Source: Alliance of Genome Resources curated wild-type expression
Further genes annotated only to more specific terms: 786

Genes expressed here (43):
- peb (pebbled): (embryonic stage 14, immunohistochemistry) PMID:11701128; (embryonic stage, in situ reporter) PMID:12814552
- en (engrailed): (embryonic stage 10, immunohistochemistry) PMID:12163411
- Med (Medea): (embryonic stage 14, RNA in situ) PMID:9502724
- mam (mastermind): (gastrula stage, RNA in situ) PMID:1901287
- sog (short gastrulation): (embryonic stage 12, RNA in situ) PMID:7958919
- hoip (hoi-polloi): (embryonic stage 12, RNA in situ) PMID:23942517; (embryonic stage 11, RNA in situ) PMID:23942517; 8 more
- hth (homothorax): (embryonic stage 14, RNA in situ) PMID:9346235; (embryonic stage 14, in situ reporter) PMID:9346235
- E(spl)m7-HLH (Enhancer of split m7, helix-loop-helix): (embryonic stage 9, RNA in situ) PMID:10370119
- E(spl)mgamma-HLH (Enhancer of split mgamma, helix-loop-helix): (embryonic stage 9, RNA in situ) PMID:10370119
- E(spl)mbeta-HLH (Enhancer of split mbeta, helix-loop-helix): (embryonic stage 9, RNA in situ) PMID:10370119
- SPARC (Secreted protein, acidic, cysteine-rich): (embryonic stage 7, RNA in situ) PMID:18445681; (embryonic stage 6, RNA in situ) PMID:18445681; 1 more
- E(spl)m5-HLH (Enhancer of split m5, helix-loop-helix): (embryonic stage 9, RNA in situ) PMID:10370119
- ena (enabled): (embryonic stage 11, immunohistochemistry) PMID:7535279; (embryonic stage 10, immunohistochemistry) PMID:7535279
- Hakai (hakai): (embryonic stage 7, RNA in situ) PMID:19682089; (embryonic stage 8, RNA in situ) PMID:19682089; 1 more
- Ubc7 (Ubiquitin conjugating enzyme 7): (embryonic stage 8, immunohistochemistry) PMID:10880487; (embryonic stage 7, immunohistochemistry) PMID:10880487
- sgg (shaggy): (embryonic stage 7, RNA in situ) PMID:2113617; (embryonic stage 6, RNA in situ) PMID:2113617; 1 more
- Apt1 (Acyl-protein thioesterase 1): (embryonic stage, RNA in situ) PMID:18719403
- dpp (decapentaplegic): (embryonic stage 16, immunohistochemistry) PMID:1983114; (embryonic stage 17, immunohistochemistry) PMID:1983114
- Ilk (Integrin linked kinase): (embryonic stage 13, RNA in situ) PMID:11238456
- Apc2 (Adenomatous polyposis coli 2): (embryonic stage, immunohistochemistry) PMID:10473121
- CHES-1-like (Checkpoint suppressor 1-like): (embryonic stage 13, RNA in situ) PMID:22814603
- miple2 (midkine and pleiotrophin 2): (embryonic stage 14, RNA in situ) PMID:16220264; (embryonic stage 11, RNA in situ) PMID:16220264; 6 more
- sl (small wing): (embryonic stage, northern) PMID:8034716
- crb (crumbs): (embryonic stage, immunohistochemistry) PMID:2344615
- app (approximated): (embryonic stage, RNA in situ) PMID:18719403
- rols (rolling pebbles): (embryonic stage 13, RNA in situ) PMID:16169193; (embryonic stage 13, RNA in situ) PMID:11709189; 4 more
- nes (nessy): (embryonic stage 10, northern) PMID:10446276; (embryonic stage 11, northern) PMID:10446276; 5 more
- LanA (Laminin A): (embryonic stage 13, RNA in situ) PMID:21387145
- Psa (Puromycin sensitive aminopeptidase): (embryonic stage 12, RNA in situ) PMID:11819115; (embryonic stage 15, RNA in situ) PMID:11819115; 2 more
- mbc (myoblast city): (embryonic stage 12, northern) PMID:9245788; (embryonic stage 12, immunohistochemistry) PMID:9245788
- lab (labial): (embryonic stage 15, immunohistochemistry) PMID:1983113; (embryonic stage 16, immunohistochemistry) PMID:1983113; 2 more
- prg (piragua): (embryonic stage 16, RNA in situ) PMID:28011160; (embryonic stage 16, immunohistochemistry) PMID:28011160
- E(spl)m8-HLH (Enhancer of split m8, helix-loop-helix): (embryonic stage 9, RNA in situ) PMID:10370119
- shn (schnurri): (embryonic stage 16, RNA in situ) PMID:7588072; (embryonic stage 15, RNA in situ) PMID:7588072; 5 more
- E(spl)m3-HLH (Enhancer of split m3, helix-loop-helix): (embryonic stage 9, RNA in situ) PMID:10370119
- brk (brinker): (embryonic stage 13, RNA in situ) PMID:10393112
- E(spl)mdelta-HLH (Enhancer of split mdelta, helix-loop-helix): (embryonic stage 9, RNA in situ) PMID:10370119
- Trap1 (Trap1): (embryonic stage 8, RNA in situ) PMID:10960787; (embryonic stage 10, RNA in situ) PMID:10960787; 2 more
- GABPI (beta4GalNAcTB pilot): (embryonic stage, RNA in situ) PMID:18719403
- AP-2alpha (Adaptor Protein complex 2, alpha subunit): (embryonic stage 16, western) PMID:9285813; (embryonic stage 14, western) PMID:9285813; 2 more
- mav (maverick): (embryonic stage 8, RNA in situ) PMID:10906462; (embryonic stage 7, RNA in situ) PMID:10906462; 1 more
- LanB2 (Laminin B2): (embryonic stage 13, RNA in situ) PMID:21387145; (embryonic stage 13, immunohistochemistry) PMID:21387145
- twi (twist): (gastrula stage, in situ reporter) PMID:1648449

Structure: endoderm
Innermost germ layer of the embryo (Campos-Ortega and Hartenstein, 1997). It is formed by the invagination of two anlagen, those of the anterior and posterior midgut (Campos-Ortega and Hartenstein, 1997).
Identifier: FBbt:00000125
Parent terms: is a germ layer
Child terms with annotated genes: anterior endoderm (631); posterior endoderm (757)
